neurotransmitter receptor activity
Mus musculus, Gene Ontology annotations

Combining with a neurotransmitter and transmitting the signal to initiate a change in cell activity.

Identifier: GO:0030594
Parent terms: is a signaling receptor activity
Child terms with annotated genes: benzodiazepine receptor activity (3); transmitter-gated channel activity (60); postsynaptic neurotransmitter receptor activity (27); G protein-coupled neurotransmitter receptor activity (14)
Aspect: molecular function
Evidence codes: IBA biological aspect of ancestor; IEA electronic annotation; ISO sequence orthology; NAS non-traceable author statement

Genes annotated directly (3):
- Gabrb1 (gamma-aminobutyric acid type A receptor subunit beta 1): enables, IEA
- Grin3b (glutamate receptor, ionotropic, NMDA3B): enables, ISO
- Htr7 (5-hydroxytryptamine (serotonin) receptor 7): enables, IBA; ISO

Genes annotated directly: enables, IBA (15):
Drd4, Hrh2, Hrh3, Hrh4, Htr1a, Htr1b, Htr1d, Htr1f, Htr2a, Htr2b, Htr2c, Htr4, Htr5a, Htr5b, Htr6

Complexes and other annotated entities (2):
- GABA-A receptor, alpha6-beta2-delta: enables, NAS PMID:34417930
- GABA-A receptor, alpha6-beta3-delta: enables, NAS PMID:34417930

Further genes annotated to more specific terms (77):
- Gabre (gamma-aminobutyric acid (GABA) A receptor, subunit epsilon)
- Gabrq (gamma-aminobutyric acid type A receptor subunit theta)
- Glra1 (glycine receptor, alpha 1 subunit)
- Gabrr2 (gamma-aminobutyric acid type A receptor subunit rho 2)
- Chrne (cholinergic receptor, nicotinic, epsilon polypeptide)
- Kctd12b (potassium channel tetramerisation domain containing 12b)
- Chrm4 (cholinergic receptor, muscarinic 4)
- Grin2d (glutamate receptor, ionotropic, NMDA2D (epsilon 4))
- Gabrb3 (GABRB3, gamma-aminobutyric acid type A receptor subunit beta 3)
- Glra2 (glycine receptor, alpha 2 subunit)
- Adrb1 (adrenergic receptor, beta 1)
- Gria4 (glutamate receptor, ionotropic, AMPA4 (alpha 4))
- Chrna2 (cholinergic receptor nicotinic alpha 2 subunit)
- Chrna4 (cholinergic receptor, nicotinic, alpha polypeptide 4)
- Kctd16 (potassium channel tetramerisation domain containing 16)
- Gabrg1 (gamma-aminobutyric acid type A receptor subunit gamma 1)
- Kctd12 (potassium channel tetramerisation domain containing 12)
- Kctd8 (potassium channel tetramerisation domain containing 8)
- Gabrr3 (gamma-aminobutyric acid type A receptor subunit rho 3)
- Gabra2 (gamma-aminobutyric acid type A receptor subunit alpha 2)
- Chrna10 (cholinergic receptor, nicotinic, alpha polypeptide 10)
- Drd2 (dopamine receptor D2)
- Gabrd (gamma-aminobutyric acid (GABA) A receptor, subunit delta)
- Gria2 (glutamate receptor, ionotropic, AMPA2 (alpha 2))
- Gabbr1 (gamma-aminobutyric acid type B receptor subunit 1)
- Gabra5 (gamma-aminobutyric acid type A receptor subunit alpha 5)
- Grik4 (glutamate receptor, ionotropic, kainate 4)
- Htr3a (5-hydroxytryptamine (serotonin) receptor 3A)
- Gabrp (gamma-aminobutyric acid type A receptor subunit pi)
- Chrna7 (cholinergic receptor, nicotinic, alpha polypeptide 7)
- Chrm5 (cholinergic receptor, muscarinic 5)
- Chrng (cholinergic receptor, nicotinic, gamma polypeptide)
- Drd1 (dopamine receptor D1)
- Chrnd (cholinergic receptor, nicotinic, delta polypeptide)
- Gabra6 (gamma-aminobutyric acid type A receptor subunit alpha 6)
- Anxa9 (annexin A9)
- Chrna6 (cholinergic receptor, nicotinic, alpha polypeptide 6)
- Glra4 (glycine receptor, alpha 4 subunit)
- Drd3 (dopamine receptor D3)
- Chrna9 (cholinergic receptor, nicotinic, alpha polypeptide 9)
- Gabra3 (gamma-aminobutyric acid type A receptor subunit alpha 3)
- Chrnb4 (cholinergic receptor, nicotinic, beta polypeptide 4)
- Chrm2 (cholinergic receptor, muscarinic 2, cardiac)
- Grm1 (glutamate receptor, metabotropic 1)
- Chrnb1 (cholinergic receptor nicotinic beta 1 subunit)
- Gabrg3 (gamma-aminobutyric acid type A receptor, subunit gamma 3)
- Grik3 (glutamate receptor, ionotropic, kainate 3)
- Gabra1 (gamma-aminobutyric acid type A receptor subunit alpha 1)
- Tspo (translocator protein)
- Chrm1 (cholinergic receptor, muscarinic 1, CNS)
- Gabrr1 (gamma-aminobutyric acid type A receptor subunit rho 1)
- Drd5 (dopamine receptor D5)
- Gabrg2 (gamma-aminobutyric acid type A receptor, subunit gamma 2)
- Glrb (glycine receptor, beta subunit)
- Grin1 (glutamate receptor, ionotropic, NMDA1 (zeta 1))
- Grik1 (glutamate receptor, ionotropic, kainate 1)
- Grid2 (glutamate receptor, ionotropic, delta 2)
- Chrm3 (cholinergic receptor, muscarinic 3, cardiac)
- Chrna5 (cholinergic receptor, nicotinic, alpha polypeptide 5)
- Chrna3 (cholinergic receptor, nicotinic, alpha polypeptide 3)
- Chrnb2 (cholinergic receptor nicotinic beta 2 subunit)
- Grin2a (glutamate receptor, ionotropic, NMDA2A (epsilon 1))
- Chrnb3 (cholinergic receptor, nicotinic, beta polypeptide 3)
- Grid1 (glutamate receptor, ionotropic, delta 1)
- Chrna1 (cholinergic receptor nicotinic alpha 1 subunit)
- Gabra4 (gamma-aminobutyric acid type A receptor subunit alpha 4)
- Grik5 (glutamate receptor, ionotropic, kainate 5 (gamma 2))
- Grin3a (glutamate receptor ionotropic, NMDA3A)
- Grin2b (glutamate receptor, ionotropic, NMDA2B (epsilon 2))
- Grin2c (glutamate receptor, ionotropic, NMDA2C (epsilon 3))
- Grik2 (glutamate receptor, ionotropic, kainate 2 (beta 2))
- Htr3b (5-hydroxytryptamine (serotonin) receptor 3B)
- Gria1 (glutamate receptor, ionotropic, AMPA1 (alpha 1))
- Glra3 (glycine receptor, alpha 3 subunit)
- Gpr158 (G protein-coupled receptor 158)
- Gabrb2 (gamma-aminobutyric acid type A receptor subunit beta 2)
- Gria3 (glutamate receptor, ionotropic, AMPA3 (alpha 3))
